Organism: Homo sapiens
Source: Alliance of Genome Resources disease annotations
Evidence codes: IMP mutant phenotype

Associated genes (1):
- CCNG1 (cyclin G1): implicated, IMP PMID:9322869

Disease: localized osteosarcoma
An osteosarcoma that is confined to a specific site without evidence of spread to other anatomic sites.
Identifier: DOID:3356
Synonyms: localised osteogenic sarcoma; localised osteosarcoma; localized osteogenic sarcoma
Parent terms: is a osteosarcoma
